# R2BR(WBbt:0004039)

Organism: Caenorhabditis elegans
Source: WormEnrichr library Anatomic Associations WormBase 2018
Set type: genes associated with an anatomical structure

Genes (30):
gly-2, klp-6, mab-20, bbs-1, pkd-2, cwp-5, osm-9, eat-20, ldb-1, bbs-2, unc-130, nphp-1, lov-1, mab-3, bbs-5, che-2, nphp-4, osm-12, osm-5, arl-6, ins-2, arl-13, flp-6, stam-1, bbs-8,
mec-6, sop-3, atp-2, che-13, ida-1
